Organism: Homo sapiens
Source: Human Phenotype Ontology gene annotations

Genes with this phenotype in their diseases (3):
- CELSR1 (cadherin EGF LAG seven-pass G-type receptor 1): yellow nail syndrome (OMIM:153300)
- FLT4 (fms related receptor tyrosine kinase 4): lymphatic malformation 1 (OMIM:153100, 4/4)
- GJC2 (gap junction protein gamma 2): GJC2-related late-onset primary lymphedema (ORPHA:568051, frequent)

Phenotype: Hypoplasia of lymphatic vessels
Congenital underdevelopment of lymph vessels.
Identifier: HP:0003759
Synonyms: Underdeveloped lymphatic vessels
Parent terms: is a Abnormal lymphatic vessel morphology
